Organism: Homo sapiens
Source: Harmonizome
curated annotations of genes with biological processes

regulation of intestinal epithelial structure maintenance: NEUROD1, SLC22A5
  Any process that modulates the rate, frequency, or extent of intestinal epithelial structure maintenance, a tissue homeostatic process required for the maintenance of the structure of the intestinal epithelium. (Gene Ontology, GO_0060730)
UDP-N-acetylgalactosamine metabolic process: B4GALNT2, CSGALNACT1, EXTL2
  The chemical reactions and pathways involving UDP-N-acetylgalactosamine, a substance composed of N-acetylgalactosamine, a common structural unit of oligosaccharides, in glycosidic linkage with uridine diphosphate. (Gene Ontology, GO_0019276)
vesicle tethering to endoplasmic reticulum: STARD3, STARD3NL
endothelial cell-matrix adhesion: ADAMTS9
serine import into mitochondrion: SFXN1, SFXN2, SFXN3
sensory perception of temperature stimulus: KCNK4, TRPV1
  The series of events required for an organism to receive a sensory temperature stimulus, convert it to a molecular signal, and recognize and characterize the signal. This is a neurological process. (Gene Ontology, GO_0050951)
box H/ACA RNA 3'-end processing: DKC1, PARN
  Any process involved in forming the mature 3' end of a box H/ACA snoRNA molecule. (Gene Ontology, GO_0000495)
regulation of mitotic cytokinetic process: KIF20B, NUP62
negative regulation of mitotic recombination: TERF2, ZSCAN4
  Any process that inhibits or decreases the rate of DNA recombination during mitosis. (Gene Ontology, GO_0045950)
nuclear polyadenylation-dependent mRNA catabolic process: EXOSC7, EXOSC8, EXOSC9, PNPT1
  The chemical reactions and pathways occurring in the nucleus and resulting in the breakdown of a messenger RNA (mRNA) molecule, initiated by the enzymatic addition of a sequence of adenylyl residues (polyadenylation) at the 3' end the target mRNA. (Gene Ontology, GO_0071042)
arterial endothelial cell fate commitment: DLL1
  The commitment of a cell to an arterial endothelial cell fate and its capacity to differentiate into an arterial endothelial cell. (Gene Ontology, GO_0060844)
activation of protein kinase A activity: ADCY8, PRRC1
  Any process that initiates the activity of the inactive enzyme protein kinase A. (Gene Ontology, GO_0034199)
L-tryptophan transmembrane transport: SLC36A4, SLC7A5
positive regulation of DNA ligation: APLF, HMGB1, PARP3, RAD51, XRCC1
  Any process that activates or increases the frequency, rate or extent of DNA ligation, the re-formation of a broken phosphodiester bond in the DNA backbone, carried out by DNA ligase. (Gene Ontology, GO_0051106)
negative regulation of phospholipid biosynthetic process: ABCA2, PDGFA, PDGFB, SLC27A1
  Any process that stops, prevents, or reduces the frequency, rate or extent of the chemical reactions and pathways resulting in the formation of phospholipids. (Gene Ontology, GO_0071072)
N-glycan processing to lysosome: GNPTAB, GNPTG
  The modification of high-mannose N-glycans by UDP-N-acetylglucosamine-lysosomal-enzyme N-acetylglucosaminephosphotransferase and the subsequent removal of the N-acetylglucosamine residues yielding mannose-6-P that occurs in the ER-Golgi apparatus to N-glycans destined for the lysosome. (Gene Ontology, GO_0016256)
mammary gland morphogenesis: CSF1R, SCRIB
  The process in which anatomical structures of the mammary gland are generated and organized. Morphogenesis refers to the creation of shape. The mammary gland is a large compound sebaceous gland that in female mammals is modified to secrete milk. (Gene Ontology, GO_0060443)
heterotrimeric G-protein complex assembly: PDCL
  The aggregation, arrangement and bonding together of a set of components to form a heterotrimeric G-protein complex. (Gene Ontology, GO_1902605)
dipeptide transmembrane transport: SLC15A1, SLC15A2, SLC15A3, SLC15A4
stomach development: NPHP3
gamma-delta T cell differentiation: SOX13, TCF7
  The process in which a relatively unspecialized hemopoietic cell acquires specialized features of a gamma-delta T cell. A gamma-delta T cell is a T cell that expresses a gamma-delta T cell receptor complex. (Gene Ontology, GO_0042492)
mitochondrial translational elongation: DROSHA, GFM1, GFM2, MRPL44, TSFM, TUFM
  The successive addition of amino acid residues to a nascent polypeptide chain during protein biosynthesis in a mitochondrion. (Gene Ontology, GO_0070125)
glycerol ether metabolic process: AGMO, LIPE, NCEH1, PLAAT3, TMEM86B
  The chemical reactions and pathways involving glycerol ethers, any anhydride formed between two organic hydroxy compounds, one of which is glycerol. (Gene Ontology, GO_0006662)
rRNA import into mitochondrion: MRPL18, PNPT1, TST
  The directed movement of rRNA, ribosomal ribonucleic acid, from the cytoplasm into a mitochondrion. (Gene Ontology, GO_0035928)
regulation of beta-catenin-TCF complex assembly: DACT1
negative regulation of DNA repair: OTUB1, OTUB2, RNF169, RPS3, TWIST1
  Any process that stops, prevents, or reduces the frequency, rate or extent of DNA repair. (Gene Ontology, GO_0045738)
activated T cell proliferation: BTN3A1, CADM1, CRTAM
  The expansion of a T cell population following activation by an antigenic stimulus. (Gene Ontology, GO_0050798)
UDP-D-xylose biosynthetic process: UXS1
  The chemical reactions and pathways resulting in the formation of UDP-D-xylose, uridinediphosphoxylose, a substance composed of xylose in glycosidic linkage with uridine diphosphate. (Gene Ontology, GO_0033320)
regulation of resting membrane potential: ATP1A3, KCNJ2, KCNK1, KCNK5, NALCN, TREM2
  Any process that modulates the establishment or extent of a resting potential, the electrical charge across the plasma membrane, with the interior of the cell negative with respect to the exterior. The resting potential is the membrane potential of a cell that is not stimulated to be depolarized or hyperpolarized. (Gene Ontology, GO_0060075)
regulation of translational elongation: ALKBH1, EIF5A, GRM5, METTL18, USP16
  Any process that modulates the frequency, rate, extent or accuracy of translational elongation. (Gene Ontology, GO_0006448)

Collection: GO Biological Process Annotations 2023
